Organism: Xenopus tropicalis
Source: Gene Ontology annotations
Aspect: biological process
Evidence codes: IBA biological aspect of ancestor

Genes annotated directly (1):
- tcim (transcriptional and immune response regulator): involved in, IBA

GO term: endothelial cell activation involved in immune response
A change in the morphology or behavior of an endothelial cell resulting from exposure to an activating factor such as a cellular or soluble ligand, leading to the initiation or perpetuation of an immune response.
Identifier: GO:0002264
Parent terms: is a cell activation involved in immune response; is a endothelial cell activation
